Set: Vertical Supranuclear Gaze Palsy
Species: Homo sapiens
Database: Harmonizome dataset DisGeNET Gene-Disease Associations
Description: A supranuclear gaze palsy is an inability to look in a vertical direction as a result of cerebral impairment. There is a loss of the voluntary aspect of eye movements, but, as the brainstem is still intact, all the reflex conjugate eye movements are normal. (Human Phenotype Ontology, HP_0000511)
Link: https://www.disgenet.org/browser/0/1/0/C1843369
Set type: disease
Association: gene-disease associations curated from genetic association studies
Measurement: genetic association by data aggregation from genome-wide association and other genetic association studies

Genes (18):
- ACOX2 (acyl-CoA oxidase 2)
- POLR3A (RNA polymerase III subunit A)
- MSMB (microseminoprotein beta)
- PSPN (persephin)
- BPIFA2 (BPI fold containing family A member 2)
- NPC2 (NPC intracellular cholesterol transporter 2)
- MAPT (microtubule associated protein tau)
- STXBP3 (syntaxin binding protein 3)
- ATP13A1 (ATPase 13A1)
- REG1A (regenerating family member 1 alpha)
- CCDC88C (coiled-coil and HOOK domain protein 88C)
- NPC1 (NPC intracellular cholesterol transporter 1)
- ATP13A2 (ATPase cation transporting 13A2)
- PSPH (phosphoserine phosphatase)
- SQSTM1 (sequestosome 1)
- RIDA (reactive intermediate imine deaminase A)
- XPA (XPA, DNA damage recognition and repair factor)
- DCTN1 (dynactin subunit 1)
